dynein light chain binding
Xenopus tropicalis, Gene Ontology annotations

Binding to a light chain of the dynein complex.

Identifier: GO:0045503
Parent terms: is a protein binding
Aspect: molecular function
Evidence codes: IBA biological aspect of ancestor; IEA electronic annotation

Genes annotated directly (1):
- dync2i1 (dynein 2 intermediate chain 1): enables, IEA; IBA

Genes annotated directly: enables, IBA (7):
- dync1i2 (dynein, cytoplasmic 1, intermediate chain 2)
- dnai1 (dynein, axonemal, intermediate chain 1)
- dnai2 (dynein axonemal intermediate chain 2)
- dnai3 (dynein axonemal intermediate chain 3)
- dync1i1 (dynein cytoplasmic 1 intermediate chain 1)
- dync2i2 (dynein 2 intermediate chain 2)
- dnai4 (dynein axonemal intermediate chain 4)
